# congenital myasthenic syndrome 1A

Organism: Rattus norvegicus
Source: Alliance of Genome Resources disease annotations
Evidence codes: IEA electronic annotation

A congenital myasthenic syndrome characterized by predominantly autosomal dominant inheritance of defects in postsynaptic neuromuscular junctions and early-onset progressive muscle weakness that has material basis in mutation in the CHRNA1 gene on chromosome 2q.

Associated genes (2):
- Chrna1 (cholinergic receptor nicotinic alpha 1 subunit): implicated via orthology, IEA based on CHRNA1 (Hsa)
- Cast (calpastatin): implicated via orthology, IEA based on CAST (Hsa)

Identifier: DOID:0110663
Synonyms: CMS1A; congenital myasthenic syndrome 1A, slow-channel; congenital myasthenic syndrome, postsynaptic slow-channel
Parent terms: is a autosomal dominant disease; is a congenital myasthenic syndrome
